Relations of Homo sapiens SLC9A8 in MSigDB transcription factor motif sets, through Pathway Commons

SLC9A8 has its expression controlled by BACH2; ELK1; JUN; SP1.